Phenotype: embryonic/larval Malpighian tubule Type I cell
Species: Drosophila melanogaster
Database: FlyBase phenotype annotations (phenotypic class, or the anatomical structure affected)
Description: Type I cell of the embryonic/larval Malpighian tubules.
Identifier: FBbt:00001906
Synonyms: larval Malpighian tubule principal cell; larval Malpighian tubule Type I cell; PC
Parent terms: is a embryonic/larval specialized Malpighian tubule cell; is a Malpighian tubule Type I cell

Genes whose perturbation gives this phenotype (1):
- ecd (ecdysoneless): ecd<1> (heat sensitive) PMID:25476260
